# 5SrRNA:CR33436

Organism: Drosophila melanogaster
Source: FlyEnrichr library KEGG 2019
Set type: genes taking part in a curated pathway

Genes (45):
5SrRNA:CR33398, Fib, 5SrRNA:CR33432, 5SrRNA:CR33393, Nxt1, CG30349, 5SrRNA:CR33431, CG13185, 5SrRNA:CR33448, 5SrRNA:CR33446, CG5776, 5SrRNA:CR33447, 5SrRNA:CR33390, 5SrRNA:CR33442, 5SrRNA:CR33439, 5SrRNA:CR33394, 5SrRNA:CR33444, CG7728, 5SrRNA:CR33392, 5SrRNA:CR33395, CG9107, RIOK1, 5SrRNA:CR33399, 5SrRNA:CR33429, 5SrRNA:CR33397,
5SrRNA:CR33440, 5SrRNA:CR33441, nxf4, 5SrRNA:CR33428, 5SrRNA:CR33427, Nop56, CG3527, 5SrRNA:CR33391, emb, 5SrRNA:CR33430, 5SrRNA:CR33445, Rexo5, RIOK2, 5SrRNA:CR33443, CG12301, 5SrRNA:CR33438, Rat1, pcm, 5SrRNA:CR33433, 5SrRNA:CR33396
